# Multiple endocrine neoplasia Type 2

Organism: Homo sapiens
Source: Enrichr library DisGeNET
Set type: genes associated with a disease
Resource: https://www.disgenet.org

Genes (28):
- RET (ret proto-oncogene)
- MEN1 (menin 1)
- PRL (prolactin)
- MT1A (metallothionein 1A)
- HNRNPA3P1 (heterogeneous nuclear ribonucleoprotein A3 pseudogene 1)
- VHL (von Hippel-Lindau tumor suppressor)
- EPHB2 (EPH receptor B2)
- SDHB (succinate dehydrogenase complex iron sulfur subunit B)
- S100A12 (S100 calcium binding protein A12)
- MIR885 (microRNA 885)
- PTEN (phosphatase and tensin homolog)
- SIN3A (SIN3 transcription regulator family member A)
- HNRNPA3 (heterogeneous nuclear ribonucleoprotein A3)
- SDHD (succinate dehydrogenase complex subunit D)
- PNMT (phenylethanolamine N-methyltransferase)
- TH (tyrosine hydroxylase)
- EPO (erythropoietin)
- HLA-H (major histocompatibility complex, class I, H (pseudogene))
- MIR1225 (microRNA 1225)
- CFTR (CF transmembrane conductance regulator)
- NTRK1 (neurotrophic receptor tyrosine kinase 1)
- GFRA4 (GDNF family receptor alpha 4)
- CALCA (calcitonin related polypeptide alpha)
- NF1 (neurofibromin 1)
- ZNF22 (zinc finger protein 22)
- SDHC (succinate dehydrogenase complex subunit C)
- GDNF (glial cell derived neurotrophic factor)
- MAPK1 (mitogen-activated protein kinase 1)
